GO term: glycoprotein endo-alpha-1,2-mannosidase activity
Species: Xenopus laevis
Database: Gene Ontology annotations
Description: Catalysis of the hydrolysis of the terminal alpha-glucosyl-(1,3)-mannosyl unit from Glc-Man(9)-(GlcNAc)(2) oligosaccharide component of the glycoprotein produced in the Golgi membrane.
Identifier: GO:0004569
Parent terms: is a alpha-mannosidase activity
Aspect: molecular function
Evidence codes: IEA electronic annotation

Genes annotated directly (1):
- manea.L (mannosidase, endo-alpha L homeolog): enables, IEA
